# CW2

Organism: Homo sapiens
Source: Harmonizome dataset CCLE Cell Line Gene Expression Profiles
Set type: cell line
Association: gene-cell line associations by differential expression of gene across cell lines
Measurement: gene expression by microarray

A immortal human colon-derived cell line cell that has the characteristics: Colon carcinoma. CEA-positive, nude mouse-transplantable. (Cell Line Ontology, CLO_0050626)

High expression (377):
REG1B, FCAMR, ZNF169, CES3, ABCB1, LOC100506125, ISX, RAB40C, REG1A, C19orf73, OSBP, MT3, ACADS, NUDT16L2P, MT1G, ZNF837, ITLN1, SUPT4H1, GGT6, NOP9, PDE12, DMBT1, RASL11A, SLC67A2, ARSL,
CPT2, CEL, DCAF11, CYB5D1, PGBDF, OLFM4, PNLIPRP2, IMP3, MOGAT2, SMOC2, GLS2, DCAKD, EFCAB14, FAM151A, VMA22, NAT2, CCDC134, CASP6, SMPDL3B, PDZD8, HERC6, SELENBP1, SLC25A11, SH3RF2, KCNV1,
CDHR1, STXBP6, HTR1D, MT1F, LRP4, IER2, DEGS2, CDX2, BEX5, RBM15B, ATOH7, CCDC61, LCN15, CYP2J2, ALDH1B1, EPHB2, GPR3, MCAT, SLC7A8, SPATA8, EFHC2, HAAO, PAK6-AS1, SGPP2, CCNO,
E2F8, SENP8, MAP3K9, BCL2L14, ANKS4B, TNMD, PANK1, FAM201A, LRATD1, UGT8, TMEM179B, PHGR1, TIMP4, REG3A, GPD1, NRARP, MTA2, DPEP1, SLC25A48, RBP2, TRAV13-1, CASK, LPCAT3, DNAH6, CD177,
ST7L, ADH6, TMEM170A, MIR4453HG, FGF23, MT1M, TTPA, LRRC19, DFFB, IFNL2, KLK1, CDX1, MUC3A, CYP4X1, HPS6, CLPB, ST7-AS1, TRABD2A, DDX28, NAA80, RIBC1, AGMAT, CEPT1, SULT2A1, NAT8,
PTPRO, ZNHIT2, TUBAL3, ZNF511, TMEM186, TXNRD3, OVOL1, FNDC10, CEP43, MAOA, SPRYD4, PPBP, POFUT3, CHRM1, CDK10, MX1, SLC25A10, SNORC, PYM1, GPR15LG, CASP5, TMT1B, FHIP1A, LRRC66, RNPEP,
SUCLG1, MYO1A, LIAT1, XPNPEP3, PPM1H, FCGBP, SMIM12, UBA1, HNF4A, DHDDS, THRA, SEMG1, PLA2G2A, ATOH1, PRR15L, LRRC75A, SACK1B, SIAE, GPR63, ALDH18A1, SRPK1, TAF6L, USF1, HACL2, SLC29A1,
FBXO31, ARSD, CCAR2, SLC19A1, APEH, GPATCH3, NR1I2, SDHAF1, CYP3A43, CNPPD1, ASB9, TMEM141, RPS19, LY6G6D, SMTNL2, TUSC2, RAMP1, KBTBD4, AGR3, SPINK4, DUSP18, TRIM26, KCNJ8, CASP2, TMEM144,
PRDX5, HDHD3, SF3B5, UBE2U, CLYBL, SLC6A20, MEN1, ASCL2, ARPIN, CHERP, TMEM270, SLC5A1, ZIC2, NUP98, RTL10, OVGP1, ILDR1, ATP9B, SPOUT1, MMACHC, HCRT, COX7A2, NYNRIN, AGXT, PHF7,
CHCHD4, EXOSC6, NSUN7, CNTD1, FANCF, HEPH, CHST13, ZC3H10, PPP1R1B, MYH4, TOR2A, NELFA, FUT2, THNSL1, FAM131B, STOX1, FGFBP3, MTARC1, PREP, MRPL57, HYAL3, AMN, TMEM54, MLEC, ZG16,
ENDOG, PTBP3, LCOR, ODAM, CXCL3, KDF1, FOS, GLYCTK, PCNX3, SLC27A2, ERICH4, CA5BP1, CHST4, ARRDC4, LINC00324, RNF40, DUSP2, SHROOM3, EI24, PLA2G3, GMPPB, ADH1C, SLC26A3, SLC44A4, PITHD1,
GLOD4, TSPAN32, CISD3, MARS2, NXF3, TTC36, REPS1, FEM1C, LOC100506014, CLDN2, WDR77, NKPD1, UNG, FAM170A, PALD1, LINC00574, RSPH1, SLC23A1, POLR1C, ABHD14A, MUC13, SARM1, ACTR1B, MAML3, CDHR5,
CRB2, CASC2, DNAI4, CALML4, GPA33, MRPL23, ST14, SLC27A4, DDB1, ABHD16A, MAP6D1, C11orf21, EPHB1, SPTBN5, LY6G5C, C6orf15, GSTM4, OSR1, TCF7, SI, RMND5B, GPR161, CSTB, UQCRC1, LOC100289361,
SLC12A2, REPIN1, ETHE1, FAM3B, MX2, KIAA2013, ANKRD13C-DT, JAGN1, CPS1, CSKMT, PCDHB14, GUCY2C, SFXN4, SBSPON, PRDM13, ERICH5, ACOT11, FZD5, TSC22D1, ZNF232, LOC286177, CLCN3, C11orf71, RAB35, BORCS5,
SNAI3, EPHX4, MLYCD, LAD1, TMEM125, LINC01023, NAF1, H19, GBA2, IFI6, MAP2K6, SERPINB6, SAR1A, BATF2, GCAT, PDE11A, RPE65, NPRL2, ZNF777, RIPK3, IVD, P4HTM, GPR35, LANCL1, TMEM62,
PRKAB1, SUCLG2

Low expression (320):
PLRG1 ZNF221 RNF169 DRD1 CEP57 BAZ1A PHF20L1 TM9SF3 IFT54 FAM13B OR8D2 CEP162 ZNF449 NMBR PRDX4 OSBPL8 SLC35F5 CHD9 DIRC3 SULT1E1 SLC19A4P KCNH4 RIT1 ZNF419 PCAT4
LIPF CD5L ZMYM3 MKX SUSD2 MAPK15 PSMC2 DNAI1 MNAT1 CHD6 KCMF1 TAOK1 GIPR PPP1CB TXNDC9 KIF6 SNX24 IL22RA2 UBE3B CDH4 CIP2A ZNF512 SERPINB4 BDP1 SFXN1
FLJ39080 GRIK1 AHSA2P FNBP1 MOSMO RECQL SECISBP2L AAK1 ZMYND8 TBL1Y AHCTF1 GLYR1 MTMR9 GOLGA4 KIF18A PIGG DNAJB14 SLITRK2 USP28 SLF2 ANKRD26 ZNF625 LRRTM2 ATP13A3 DLEU2
SH2D1B NKX2-3 LOC100505650 SMC4 CLHC1 APBB1 LOC100652768 AIPL1 KCNJ1 CLXN IGSF21 HCFC2 LRRC71 ALDH16A1 OSTM1 ERLEC1 FRMD7 CEP44 KLHL5 TRAJ28 ZRANB2 MRI1 SREK1IP1 LVRN NHLH1
RBM27 OPA1 KRT40 MARCHF6 FXR1 C8orf44 MARCHF7 CEP41 SLC28A2 ARHGEF9 PGR ARFGAP3 MVB12A ORAI2 LUC7L3 SGO1 RAX DAPL1 FCN1 NLRP10 CYP4F22 CCDC39 TBL1X TAL2 MAK
SLC17A6 SEC62 USP47 RGS19 SKIC3 BOD1L1 KRT81 PRR11 ATG2B FAM161A CWC27 PROSER3 BOD1 P2RY8 ATRX PACS1 RIF1 SPEG RBFOX1 CALHM1 SEZ6 RPS6KB1 KTN1 NAT14 QRICH2
DNAJC5G SLCO6A1 TNRC6A IQCF1 SEBOX HSPB2 SIPA1 ZNF708 TAF2 NALCN CIITA HAO1 SEPTIN7 TASOR ST6GALNAC3 SUMO1 MTMR8 METTL9 H2BC12 VEGFB KCTD7 GNAS PLK5 MAP3K12 APOF
ZNF274 INSRR HNRNPA3 RSRC2 WDR26 HOXC8 ELOC LIN7B ZNF148 LOC440434 LGALS1 DIRC1 LOC100506895 PLA2G4C PRSS53 ZNF254 AFF3 RLF ZRANB3 SESTD1 TXNDC2 FGF1 HECTD2 CCDC184 CELF3
GAST PRND LINC00685 SDR9C7 CAMK2N2 TPR WNK1 ENTPD3 KRTAP4-1 SLC12A4 TRIM48 ZNF541 TPD52L3 ANKRD34A TAS2R10 AKAP9 NAMPT SPATA25 VSIG1 MRPL28 MAMDC2 FBXL2 VAX2 MEIOB LOC100506606
ZNF426 SLC1A5 RO60 TSGA13 CD226 GAMT RANBP2 BNIP3 ARHGAP44 GLCCI1 TRIM63 SETX HOXD13 PCDH10 GNGT2 DEFB132 CHRNA1 ZNF827 SCN2A PERM1 SWAP70 COL14A1 LINC00326 NTNG1 BAALC
TAF1L LOC100652824 P4HA3 BLZF1 MAP7D1 GUCY1B2 LOC100506813 TDRP CDR1 NR3C1 CPAP SNORA25 PIEZO2 PLCL1 BCAP29 EPN1 TREML1 BMP5 CSF1R PTP4A2 SOAT1 DIPK1C NRIP2 NUP107 ZIC1
LINC00174 DNAJC24 KCNA4 MC1R SCRN1 COL15A1 LOC100505555 TMCC1 PPP1R18 IL36B EXD3 CHURC1 CCDC88A HPYR1 SSX3 ZNF605 LOC100131564 ZFYVE1 CLTC-IT1 CELA3B NAPSB STPG1 NAA25 CALCOCO1 CFAP299
PHTF2 TSC1 AASDH PKNOX2 TBC1D23 ENDOU KLC1 HOXB4 RBP7 FMO3 SGIP1 PNPLA1 CEP85L ST3GAL4 NCOA1 ATF7IP2 FABP7 LINC00327 TAS2R9 CBX6
